# PIN1 (peptidylprolyl cis/trans isomerase, NIMA-interacting 1)

Organism: Homo sapiens
Source: ChEA3 tissue library, all tissues
Content: genes co-expressed with the factor in samples of this tissue

Co-expressed genes (300):
BBLN, MZT2B, MIF, CFL1, MRPL41, COPE, LSM4, NICOL1, AURKAIP1, TBCB, NDUFB11, CEND1, UQCR11, CTXN1, GADD45GIP1, SMARCB1, KLHDC3, REEP2, H3P6, NDUFS8, SSNA1, TRAPPC5, NUDC, CCDC124, MVB12A,
MRPS34, CCDC85B, SELENOH, ARL6IP4, RPS19BP1, PAXX, NUBP2, METTL26, RPS15, ABHD8, ARL2, AP2S1, MCRIP1, PCSK1N, CNIH2, CYC1, MICOS13, SCAND1, STMN3, STUB1, UBE2I, PFN1, WDR18, SNRPB, NAPA,
NDUFB10, POLR2E, LAGE3, C1orf122, HINT2, PPP1CA, MRPL12, CCDC106, CA11, TMEM160, PRKAR1B, NDUFAF3, MRPL4, BRSK1, EDF1, PSD, SLC25A11, NME4, HPCA, RAB11B, ARF5, SLC22A17, VAMP2, NAA10, SNCB,
SYP, PALM, RBM42, RTL8C, ADISSP, MAPK11, LSM7, PEX16, MAPK8IP2, PRAF2, GPX4, TMSB4X, RUNDC3A, TIMM13, YIF1B, PSMD8, MRPL28, GUK1, SYN1, DCTN3, ERI3, PMVK, BABAM1, SIRT2, PSMB10,
APBB1, HCFC1R1, NDUFB8, DGCR6L, GDI1, ATP6V0C, DRAP1, JTB, RPS15AP38, CABP1, FAAP20, RABAC1, ASPNAT, AIP, NCDN, RAB3A, RPUSD3, CLPP, ARHGDIG, EIF3G, SLC8A2, TMEM59L, CTA-276O3.4, SYNGR1, SLC25A22,
PNMA8B, NDUFS6, NT5C, CHCHD2, UQCRFS1, CHLSN, ANAPC11, MRPL38, ATP6V0E2, SLC17A7, RUVBL2, LY6H, DDA1, SGTA, SULT4A1, SLX1A, B4GAT1, PDXP, CPLX1, NYAP1, CHD5, HSPBP1, NRGN, MRPL55, NUDT16L1,
NUDT1, EMC6, NDUFAF8, IDH2, CALM3, CDK5R2, OAZ1, MUS81, KCNH3, CD320, RPL35P2, COX5A, OLFM1, MAPK8IP1, RP11-10G12.1, FBXO44, RIMS3, FBXL16, REX1BD, RBFOX3, PPP4C, LRP3, CLIP3, TOLLIP, PHYHIP,
SCAMP5, NTHL1, PRELID1, PMF1, TCEA2, MLF2, KCTD17, DPYSL4, FAM163B, TMEM130, FAIM2, ZNF428, UBE2D2, PXMP2, RP11-624L12.1, RNASEH2C, SPTBN4, PSMC3, LHX2, DNM1, TMEM147, MAPRE3, LSM2, GRIN1, ITPA,
TSR3, TTC9B, PACSIN1, JPH3, COMMD4, BRSK2, NHP2, KCNQ2, FXYD7, APLP1, NFKBIL1, ACOT7, RNF126, STK32C, RNF208, YIPF2, SIVA1, CAMK2B, UROS, COX5B, APBA2, ZNF358, C1QBP, CHRM1, MAP1LC3A,
ADAM11, MRPL34, PRKCG, STX1A, RNASEH2A, POLR2G, ATCAY, GTPBP3, SURF2, AGAP3, NGRN, ECI1, MTCH1, CENPM, CALY, KCNJ4, RPL17P25, POLD2, CENPV, COX8A, FAM89B, KLC1, KCNT1, RP11-543P15.1, DYNLRB1,
MRPS24, PRRT1, TMEM205, CAMK2A, ITPKA, TRAPPC1, SEPTIN5, ABHD14A, FAM171A2, KCNJ9, PDZD4, RNPS1, ATP1A3, ARMCX7P, ADRM1, STX1B, GABRD, NT5C3B, TRAPPC6A, PRRT2, PICK1, ATP5IF1, RHBDD2, PA2G4P2, NDUFV1,
SYNGR3, SF3B5, STXBP1, RALY, MBD3, ASPHD1, AC002075.4, DIRAS1, ELAVL3, ELOB, RAB6B, TUSC2, MRPS26, MZT2A, SHARPIN, NDUFA11, SV2A, ATP5MC2, EVI5L, CELF3, EIF5A, SRCIN1, RPL18, KXD1, NABP2
